GOBP_LEUKOTRIENE_BIOSYNTHETIC_PROCESS
Mus musculus, MSigDB 2026.2.Mm, GO biological process

leukotriene biosynthetic process

Exact source: GO:0019370

Members (15):
Abcc1, Alox5, Alox5ap, Camp, Fcer1a, Ggt5, Ighe, Lta4h, Ltc4s, Mgst2, Mgst3, Pla2g4a, Pla2g5, Prg3, Syk
